Organism: Mus musculus
Source: miEAA, GO Annotations indirect mature

microRNAs (6):
mmu-miR-145a-5p, mmu-miR-181a-5p, mmu-miR-19b-3p, mmu-miR-26a-5p, mmu-miR-296-5p, mmu-miR-741-3p

microRNA set: positive regulation of organelle organization (GO:0010638)
